Structure: egg
Organism: Drosophila melanogaster
Source: Alliance of Genome Resources curated wild-type expression
Structure that develops from an oocyte once it has been released from the ovary by ovulation (Qazi et al., 2003). Ovulation triggers egg activation, which alters envelope permeability and causes the resumption of meiosis and translation (Qazi et al., 2003). Fertilization of the egg begins embryogenesis (Loppin et al., 2015).
Identifier: FBbt:00000034
Synonyms: ovum
Parent terms: is a anatomical structure
Child terms with annotated genes: yolk (46); chorion (9); vitelline membrane (6); pronucleus (6); pole plasm (140); fertilized egg (1); unfertilized egg (33)

Genes expressed here (10):
- Spn28F (Serpin 28F): (adult stage, western) PMID:15979005
- Acp62F (Accessory gland protein 62F): (adult stage, western) PMID:15979005
- Semp1 (Seminal metalloprotease-1): (adult stage, western) PMID:15979005
- Tlk (Tousled-like kinase): (fertilized egg stage, western) PMID:14561777
- ecd (ecdysoneless): (unfertilized egg stage, western) PMID:15128659
- CG17575 (uncharacterized protein): (adult stage, western) PMID:15979005
- lectin-46Ca (lectin-46Ca): (adult stage, western) PMID:15979005
- CG11598 (uncharacterized protein): (adult stage, western) PMID:15979005
- Eph (Eph receptor tyrosine kinase): (unfertilized egg stage, RNA in situ) PMID:10356296
- Baldspot (baldspot): (unfertilized egg stage, RNA in situ) PMID:17666430

Further genes annotated to more specific terms (235):
18w, abd-A, AGBE, AhcyL1, alphaTub67C, anon-70Ca, anon-73B, anon-84Bb, anon-84Bc, apt, ari-1, Atf6, Aven, bcd, be, BigH1, bru1, c(3)G, cad, Cad74A, cbt, CCT3, CCT5, CCT6, CecA1,
CG10445, CG10462, CG12084, CG12576, CG13004, CG13933, CG14014, CG14712, CG1631, CG17658, CG1812, CG2865, CG31705, CG3198, CG32687, CG32756, CG33158, CG42232, CG4294, CG43367, CG4476, CG5149, CG5292, CG6418, CG6805,
CG7115, CG7369, CG7766, CG8066, CG8507, CG9986, Chd64, chrb, cid, ck, Cnot4, Cp18, Cul1, CycB, CycJ, Cyp6a21, D2hgdh, dap, DCTN1-p150, Dgkepsilon, dl, dnk, Dsp1, Dtwd2, eIF5,
emc, Evi5, exu, feo, fkh, flr, fs(1)Ya, gcl, Girdin, Glos, Got1, grnd, GstE1, gwl, H, hang, Hcf, Hip14, His2Av, His4:CG31611, hll, hppy, Idgf1, Idgf2, Idgf3,
Idgf4, Idgf6, ifc, Imp, Ip6k, Jupiter, kay, Kots, lark, Lime, lncRNA:roX1, lok, lost, Lsd-2, lt, mbc, Mcm3, Mcm6, Mcm7, Mdh2, MED26, Mef2, mei-P26, mei-S332, meigo,
MESR4, mib2, Miro, mld, Mlf, Mnt, msk, Msp300, Mtpbeta, Myc, myo, Naa20A, nanos, NC2alpha, Nin, Nipped-A, Non3, Nost, Not3, nudE, orb, osk, ovo, pAbp, pbl,
Pc, Pcl, PCNA, Pepck2, Pex1, Pex13, Pex14, Pex19, Pex5, Pex6, Pex7, Pglym78, Pi3K21B, Pino, piwi, png, PolA2, PolE1, PpD3, prage, Prip, pum, Pxd, Rab23, RapGAP1,
Ras85D, ref(2)P, Rel, Reph, rgr, RhoGAP1A, RhoGAP92B, Ric, Rpn8, Sarm, sd, Sec23, Septin4, Shark, shg, shu, sisA, sisRNA:1, sli, SmB, smg, smo, Smox, Snx1, spir,
Spn27A, spo, sra, stau, SuUR, Tab2, Taf3, Tao, TH1, Tif-IA, Tm1, Traf4, Tre1, Trf2, tsl, Tsp42Ee, ttk, tub, tud, Utx, vas, Vdup1, Vm26Aa, Vm26Ab, Wee1,
wisp, woc, yem, yin, ZAP3, zfh1, ZnT49B, ZnT77C, zpg, Zyx
